Maz (MYC-associated zinc finger protein (purine-binding transcription factor))
Mus musculus, TFLink, small-scale evidence

Targets (4):
- Clcnkb (chloride channel, voltage-sensitive Kb): inferred by curator [TRRUST]; PMID 11473619, 10982849, 29087512
- Htr1a (5-hydroxytryptamine (serotonin) receptor 1A): inferred by curator [TRRUST]; PMID 29087512, 8626793
- Rag2 (recombination activating gene 2): inferred by curator [TRRUST]; PMID 15094381, 29087512
- Sp4 (trans-acting transcription factor 4): inferred by curator [TRRUST]; PMID 11245974, 29087512
